GO term: (1->6)-beta-D-glucan metabolic process
Species: Saccharomyces cerevisiae S288C
Database: Gene Ontology annotations
Description: The chemical reactions and pathways involving (1->6)-beta-D-glucans, compounds composed of glucose residues linked by (1->6)-beta-D-glucosidic bonds.
Identifier: GO:0006077
Synonyms: 1,6-beta-glucan metabolic process; 1,6-beta-glucan metabolism; beta-1,6 glucan metabolic process; beta-1,6 glucan metabolism
Parent terms: is a beta-glucan metabolic process
Child terms with annotated genes: (1->6)-beta-D-glucan biosynthetic process (7)
Aspect: biological process
Evidence codes: IMP mutant phenotype

Genes annotated directly (1):
- KRE9 (Kre9p): involved in, IMP PMID:8413233

Further genes annotated to more specific terms (6):
- BIG1 (Big1p)
- KEG1 (Keg1p)
- KNH1 (Knh1p)
- KRE6 (beta-glucan synthesis-associated protein KRE6)
- SKN1 (beta-glucan synthesis-associated protein SKN1)
- UGP1 (UTP glucose-1-phosphate uridylyltransferase)
